# Activated NTRK2 signals through FYN

Organism: Homo sapiens
Source: Harmonizome dataset Reactome Pathways 2024
Set type: pathway
Association: protein-pathway associations from curated pathways
Measurement: association by literature curation

Genes (7):
DOCK3, FYN, BDNF, SRC, RAC1, GRIN2B, NTRK2

Link: https://reactome.org/PathwayBrowser/#/R-HSA-9032500
